PLA2G6-associated neurodegeneration
Homo sapiens, GenCC gene-disease validity submissions

Identifier: MONDO:0017998

Genes (1):
- PLA2G6 (phospholipase A2 group VI): definitive (autosomal recessive, ClinGen) PMID:16783378 PMID:17033970
